Organism: Homo sapiens
Source: ChIP-Atlas target genes
Method: ChIP-seq peaks within 1 kb of the transcription start site, averaged over public experiments; at most 1,000 genes are listed

Genes ranked by mean peak score (1000):
PSMD9, HPD, SERTAD1, ZNF233, FBXL19, PIGO, ZNF221, C5orf24, GNE, NDE1, MARF1, CDKAL1, PIN4, FBXO27, TEP1, NCAPD2, MRPL51, CCDC89, FBL, TRAF5, PLAC8, CNOT1, EID2B, TSEN15, NR2F1,
CNRIP1, LIN28B, CD68, CFDP1, NR1D2, NKIRAS1, HLA-C, SKIDA1, SERF1B, SERF1A, KLHL12, NKX3-1, SLFN11, TMEM59, MAN2A2, ACOT9, IL6ST, MT2A, ZNF792, HIPK3, PIGC, PTCH1, IL17F, BTN3A2, ZBTB14,
MAP3K7CL, TRIM28, ZNF780A, DHRS4, ITGB3BP, EFCAB7, ST7, CDKN2A, TMEM168, TARBP2, CUL4B, FMNL1, DSCAML1, ZKSCAN2, GLT8D2, ZNF839, ARHGAP24, TRIM59, DOCK9, IL20RA, DAB2, MTHFD2L, GNAL, TK1, MGAT5,
ZNF589, CMBL, ZNF829, ZNF568, ENTREP3, NLGN1, ZSCAN5A, SLC24A1, INTS14, PNPLA8, PKM, FRAS1, ZMPSTE24, TYSND1, POLR3E, ETS2, RTN4, LRP1B, PEX39, SS18L1, PSMA7, PLCL2, ZNF573, TMEM141, EMC4,
CPPED1, PRDM4, GBE1, AKAP9, THAP10, LRRC49, SGPL1, ZBED8L, TIPRL, ZNF112, KIAA0408, CSNK1G2, GSTA4, CDC7, PDE9A, POLR2J3, FBN2, UBA1, LDHA, RABGAP1L, GSPT1, KAT2B, MEGF10, EMX2, CSTB,
ERAP1, TSHZ2, ISL2, DNAJC28, LOC112694756, TYW3, SPDYE14, SPDYE10, SNRNP35, JOSD1, CRYZ, FBXW7, PDE4D, CECR2, ITGA6, PRKAR1A, ADGRB3, NKAIN2, MECOM, CLK3, HOXB3, SCAPER, RIOK2, SLC1A5, CCT2,
GPSM3, FOXQ1, LYPLA2, TTC1, NSD1, SCMH1, C9orf85, ABHD17B, PGAP1, DHPS, DHRS3, TSLP, PTPRG, PAAF1, COA4, NBPF1, ZNF770, TPBG, NCOA7, JMJD1C, GET1, LARP6, ARHGAP5, SUPT3H, PKIG,
FZD4, CADPS2, CACTIN, TOB1, ZNRD2, SULF1, BIRC3, PLS3, NUP62, IL4I1, CPT1C, CCDC15, ATF5, MYO3A, HOXB13, KIF11, TMEM51, SLU7, SLC1A2, CEP70, BATF2, IFTAP, ZNF780B, RAB33A, PLK4,
GDNF, CLSPN, ZNF561, STX16, HLA-B, RSRP1, TRMT1, FAT4, TRIP4, GLI3, MRPS33, VIRMA, CNIH3, PPP1R12C, TMEM68, TGS1, MRC2, NFKB1, RFX1, ZNF790, PSMA3, DBI, CCNC, C2orf76, ATG10,
MTARC1, ZNF165, PRR3, GNL1, HDAC5, DEPDC1B, IFIT3, FAM133B, WIPF2, SNAP47, PAXBP1, JMJD4, ERBB3, UFM1, TTI2, ARF3, TMEM217, TBC1D22B, DDX3X, NSUN6, ARL5B, HS3ST3A1, H2AC21, PLSCR1, ZNF45,
MARCHF4, GPBP1, RPS16, NTS, ATF6, RINT1, CSNK1D, CBFA2T2, SSBP1, GEMIN8, BDNF, ZNF585B, GMNN, USP32, TBX3, BAG6, WDR74, ELL2, ZNF687, WDR36, IBTK, NFATC2, GBA1, TRIB1, JADE1,
HLA-A, ARID3B, AMACR, DNAJC6, COPB2, ZMYM3, SPCS3, RAI14, GPR176, ZNF284, TCEAL1, OTULIN, ICAM4, ANXA11, ZNF608, BASP1, HDAC1, ADGRL2, ZNF260, ERLEC1, ASB3, RAP1GAP, CABIN1, UBE2M, TEX19,
E2F7, HNRNPA0, ERBIN, RND1, IRX3, HMBS, BACE1, CNTROB, CNPY1, NUF2, STAT6, SMAP2, POLK, CERT1, ITPR2, BHLHE40, PDZD2, SNUPN, MTF2, SAMD4B, RRN3, TSHR, SEMA3A, CNTRL, C5,
ARID5B, GABPB2, CEBPG, RPL37, SF3A3, KCNJ5, ADNP, SGO1, ALKBH3, CASP7, RHOJ, CORO1C, CCNB2, ARIH1, SSH2, EFCAB5, MKRN2, CMKLR2, C1GALT1, CYP3A5, CAT, BEST1, STEAP2, NFKBID, ATG5,
RRM1, TANC2, ASXL2, ADPGK, KIFAP3, TBK1, SLC6A15, SPACA6, PAF1, MACIR, C11orf65, DUSP6, LOC101927572, ALKBH6, RBM45, GOSR1, CA2, PPP1R1A, TNC, KLHL27, UBE2Z, FAM184A, CR1L, ARHGAP10, ANO6,
MAN2C1, SREK1, PPIC, EBF2, AQR, NDUFS6, MRPS2, MRPL36, PIERCE1, TMEM242, EEF1AKMT2, STIM2, REXO5, MMACHC, ERI2, CCDC163, BRWD1, PELO, ITGA1, TZMP1, PLEKHG3, AGA, MOXD1, HEMK1, FIGN,
ODAD2, RPS12, TCF4, PDZD8, FREM2, ARB2A, PNP, CCAR2, UBE2H, COPZ1, COQ8B, SKA2, PRR11, PLA2G4A, KLHL32, SYNCRIP, DNAJB4, TCF7L2, PTPRD, FGGY, HDDC2, SMAD3, PEMT, BBS10, PCSK2,
CACNB3, MTMR6, ISYNA1, RABEP1, ISCA1, CRABP2, EFHD1, CELF6, UBE2I, TAF1B, PMVK, DNA2, TUBA1C, AUNIP, TOB2, PAIP2, FOXO4, MAD2L1BP, GTPBP2, GABPB1, NECAP1, LY6G6D, ZNF234, CSRP2, SAR1B,
POLR3B, ARFGEF2, SKIC3, TRAF6, RAG1, ARSK, ZNF566, WNT2B, XPO5, STK10, POLH, NSD3, GTF2H2C, GNG11, TMPRSS9, PLPP1, NUDT4B, POC5, PANK1, ZNF585A, SFR1, KAT6B, TRIM23, TRAPPC13, TMBIM4,
SHLD3, GGPS1, FLOT1, FGD4, ARID4B, SPRY1, B3GALT4, ZBTB45, TSC22D4, ENO2, NBEAL1, GTF2H2, GNG2, ZNF571, ZNF540, SESN1, PROS1, DNAJC25-GNG10, DNAJC25, CEP57L1, CCDC107, TTC33, MEIG1, ATL2, PARPBP,
NUP37, ARL2BP, PPM1D, ABCD3, ZNF248, PANK3, AP2S1, UFC1, RNF217, FAM221A, CAP2, UBE2Q1, RNF6, INTS2, PPA2, MXI1, CFAP298-TCP10L, CFAP298, LTA4H, HK1, GASK1A, DAAM1, TNFRSF10D, RPS29, GCNT2,
ZFP69B, TES, GTPBP3, GINS3, USP54, RHOV, NUTM2D, NUP188, JOSD2, DOLK, DLX4, SLC25A53, RAB18, MSANTD3, PRDX2, GTF2H4, PTPRK, GALNT11, TMEM101, THBS4, PKD2L2, MTX3, AGFG2, TLCD1, SUPT7L,
SLC4A1AP, ZFP30, TRIP12, GMPR, FBXO36, IFT54, STRADA, GFOD2, DLAT, CREB5, ECHDC1, ANXA2, MDGA1, CARHSP1, TSACC, QSOX1, DRC8, AHCYL1, ADSS2, SCAMP3, MTO1, MRPL27, GLIPR1L1, EME1, NR2C1,
RUMY2, SRPK2, SLC1A3, SEMA6D, LBR, CZIB, CYP4F11, RBPJ, POGLUT3, MITD1, IRX4, ZBED3, NOL6, HIBCH, DMKN, CEP120, BACH2, ASAH2B, ALOXE3, HEXIM1, DNAJB12, NDUFS7, ENGASE, DDR2, MAST2,
GNAI1, FRA10AC1, BLVRB, TRIM15, XPR1, PLK3, ELOVL6, CD55, TTC21B, TRAF4, RNF182, EPHA3, AP2A1, ZNF793, SLC43A2, HMGA2, FAM135A, ZNF227, SPRY3, RPL22L1, MAGED2, URB2, TAF5L, KPNA6, CALB2,
MDM4, CCNI, CASC3, CHD3, AURKAIP1, ZNF345, C17orf58, WDR11, RBM8A, CAMLG, C8orf34, MAP3K10, PAX3, NID2, GALNT2, CDK5RAP1, RPL9, LIAS, FGFBP3, SLC35A1, PPIP5K2, LNP1, LLGL1, GTF2H2C_2, GIN1,
DRG2, CREM, AIG1, ZNF292, ZMYM2, RHOF, MFSD6, RUMY3, FAAH2, DIS3L2, VGLL4, HOXA4, HLA-DPA1, DYNC1I2, UNC45A, TSPAN10, NPLOC4, NANOS1, HMCN1, ACTA2, MAST4, PRKAG2, NUDT3, RUMY1, DYRK4,
CAVIN1, ABCB4, MDN1, SLC35E2B, SLC25A45, DSTYK, IFNAR1, HECTD2, DHDDS, CD8A, SLC4A1, RNF43, PCNA, MMADHC, CDS2, NUP155, ATXN2L, ATRNL1, MIGA2, TMEM14C, SLC5A6, PRC1, LOC390877, GTF2F1, FBXL3,
DACH1, ATRAID, POLDIP3, NAGK, HILPDA, TMEM102, TFE3, TMEM267, HINT3, ZSCAN22, SHC4, FRMD5, CBR4, ZNF451, ZKSCAN3, HOXB4, GRHL3, COQ3, CERKL, ZFP82, ETFB, ZNF281, SMG8, KRABD2, GAS1,
EIF4G2, CEP85L, SMG9, MICAL3, SPEF2, SLC25A23, PEX11G, ACP3, ZNF529, ZNF382, UCK2, SLC25A16, KIAA1549L, CREBL2, ADAMTS20, PDXDC1, NME1-NME2, NME1, GPR137, RGL2, SCNM1, RAB11A, LYSMD1, CYP2J2, TRIQK,
TMEM65, BCL9, ZNF546, WDPCP, TTC4, MDH1, KMT2B, ZNF383, ZBTB22, TRIM68, RNF207, BBX, GCSAM, AMOTL1, USP49, PGGT1B, GALNT7, YWHAZ, UXS1, RPS26, MATR3, IGF2BP1, IFRD1, ZNF8, DZIP3,
CIP2A, ZSCAN23, ZNF527, PKIB, ANO8, RBSN, NBEA, MAB21L1, ZNF3, CATSPERG, PRDM6, PMPCB, PCBP2, MRPS16, GDPD1, DYNC2I2, CA11, UBE2L3, SEC24D, HEATR6, CARD8, ZNF71, VSX1, VEZF1, VASP,
TRIP10, SYCP2L, SMC1A, RIBC1, PCSK5, MINDY1, LRFN3, GSK3B, CCL26, TRMT1L, SWT1, CPNE8, VSTM2B, SRP54, RASA2, PDE4DIP, ZNF461, SLC2A13, RGPD8, RGPD6, RGPD5, CLK4, TICAM2, COPS3, BLOC1S6,
REXO1, PLEKHG2, TRIM11, SLC35A4, RUSC1, MAPK8IP3, APBB3, SELENOH, RSU1, RPL27A, RBM23, PTMS, KCTD3, SPRED1, TPM3, MRPL39, PDIA5, CUL1, ANKRD12, ALDOA, MYO18A, H4C8, CEP170, VPS45, UQCC1,
SLC39A8, CTTNBP2, ABHD3, UFL1, ULBP1, PPIL3, OSBPL6, NIF3L1, CCSER1, MTRFR, AKTIP, WDR20, USP44, PPP6R3, HSP90AA1, EIF1AD, BANF1, TDRD3, STAT3, RFFL, CSTF2T, CHST4, CEP152, TIAM1, LOC150051,
HMSD, PPP1R11, PNKP, NARS1, DEPDC5, ZFP64, UBTF, SAMD8, PROX1, LRP6, CNOT2, CCNG2, ADAR, SMG7, RAB30, KDM4A, BRAF, PTGFRN, NPM3, DNAAF2, DCBLD2, CUTA, TMA16, TENT2, POLG,
IFIT2, ZDHHC16, ZBTB8A, GPR155, FYN, EXOSC1, TMEM9, PPP1R12B, PPIH, PLA2G6, NAGLU, CDK14, SWI5, PTCH2, PPIL2, PHGDH, IL17RD, GOLGA2, EIF4A1, DNAJC27, CALD1, YWHAB, NRTN, MAGED1, KNOP1,
HMGCLL1, CABLES1, ACTR1B, ZDHHC12, SCFD1, RUMY4, CCDC112, TPRKB, TMEM132A, SIRT2, NFKBIB, COL8A1, ARHGEF5, ZW10, SECISBP2L, PINK1, NUTM1, NOP10, VPS26A, MIS12, FANCL, DNAJC24, DIMT1, DERL2, DCDC1,
CTXN2, BTN3A3, WNT8A, SLC25A12, GSTO1, FRMPD4, FOXD2, REM2, B3GALNT2, TNK2, TEFM, NRIP3, DOCK8, STX12, RPL26, RELL2, LINC02210-CRHR1, HNRNPD, HDAC3, BRD7, SHF, RALA, KANSL1, HOXC5, DHX15,
DBF4B, COQ5, SLC25A36, RPS4X, FGFR2, BTBD3, ZNF558, SUPT6H, SDF2, PRPF18, IGF2BP3, HDHD3, THUMPD3, STRN3, SRCAP, LOC730183, FBXO9, CAV1, AP4S1, UNC13A, TIMM50, MRPL1, MID2, EPHX4, ZSCAN12

Factor: MZF1 (myeloid zinc finger 1)
